Brain expression cluster 33: Neurons - Mixed function
Homo sapiens, Human Protein Atlas

Genes (268):
ABI2, ABL2, ACE, ACSM6, ACTN2, ACVR1C, ADAMTS19, ADAMTS3, ADCY3, ADCY5, ADIG, ADISSP, ADORA2A, ADRA2C, AGBL1, AKAP5, ALB, ALOX15, AMBN, ANGEL2, ANKRD63, ANO3, AP1S1, AP5S1, ARHGAP20,
ARHGAP40, ARPP19, ARPP21, ASPHD2, ATP2B1, B3GNT2, BCR, BFSP1, BSPRY, C1orf202, C1QTNF4, C2CD2L, C4orf50, CACHD1, CACNA1H, CACNG1, CACNG4, CAMKV, CCDC88C, CDCA8, CDH11, CFAP20DC, CHRM4, CIMAP2, CIT,
CNFN, CNMD, CNTNAP3, CNTNAP3B, CNTNAP3C, COCH, COL6A6, CORT, CPNE5, CRY2, CYP46A1, DACT2, DCLK3, DCT, DGAT2, DGKB, DGKH, DGKI, DISP3, DKK3, DRD1, DRD2, DRD3, DTNBP1, ENSG00000249141,
ENSG00000289258, ENTHD1, ENTPD6, EPHA10, ERICH6, ETNPPL, FAM168B, FAM237A, FAM50B, FAT3, FBXL16, FKBP1A, FRRS1L, FSIP1, FYRD1, GAGE10, GAGE12F, GAL3ST3, GML, GNAL, GNB2, GNG7, GPR12, GPR52, GPR55,
GPR6, GPR88, GSX2, GUCY1A1, H2AL3, H2AP, HDHD3, HHIPL1, HIC2, HSPBP1, HTR6, HYKK, IGF2BP3, IMMP2L, ISLR2, ITGAE, JAKMIP1, KCNA4, KCNAB1, KCNH4, KCNIP2, KCNJ1, KCNK2, KCNV2, KCTD17,
KCTD4, KIF12, KIF17, KIF22, KIRREL3, KLF5, KPRP, KREMEN1, LHX8, LINGO3, LOC128125818, LOXHD1, LRRC10B, LRRC56, LRRC7, LRRN4, MACROD2, MAN1A1, MAPK1, MEIS2, MEN1, METTL26, MINDY4B, MN1, MRPL41,
MSANTD1, MTNR1B, MTPN, MUC15, MUC6, MYB, MYCL, MYO3A, MZT1, NCDN, NEDD4L, NLGN2, NNAT, NPPB, NPY5R, NSG2, NUDCD3, ONECUT2, OPN4, OR2H2, OR8B12, ORM2, OSBPL8, OTOF, OVCH1,
P2RY1, PACS1, PAM16, PASK, PCDH10, PCP4, PDE10A, PDE1B, PDPK1, PGBDF, PGPEP1L, PKIA, PLB1, PNPLA5, POLE4, POU3F4, PPP1R1A, PPP1R1B, PPP1R7, PPP1R9A, PPP2R2B, PRKAG3, PRKAR2B, PRKN, PRSS35,
PRTN3, PTBP3, PTMS, PTPN5, PTPN7, PTPRQ, PWWP2B, RAP1GAP, RASD2, RASGRP2, RASL10B, RBM20, RBM24, RGS14, RGS9, RIC8B, RIIAD1, RIPOR2, RIPPLY3, RNF150, RRP7A, RXFP2, SBSN, SENP2, SESN3,
SEZ6, SH2D5, SLITRK6, SMIM32, SNAP47, SORBS2, SP9, SSBP4, SYNDIG1L, SYNPR, TAS2R1, TBL1Y, TCAF1, TEX13B, THRA, TMEM158, TMEM272, TMEM45A, TMPRSS6, TNFRSF8, TNIK, TNP1, TOMM70, TPSG1, TRAIP,
TRBV24-1, TRBV25-1, TRBV27, TRBV30, TRBV6-8, TRIM66, TSTD1, UCHL3, ULK1, UPK1B, UROS, WNT1, WNT10A, WNT6, YPEL1, ZBED2, ZNF737, ZP3
